GO term: positive regulation of protein ubiquitination
Species: Bos taurus
Database: Gene Ontology annotations
Description: Any process that activates or increases the frequency, rate or extent of the addition of ubiquitin groups to a protein.
Identifier: GO:0031398
Synonyms: up regulation of protein ubiquitination; up-regulation of protein ubiquitination; upregulation of protein ubiquitination
Parent terms: is a regulation of protein ubiquitination; is a positive regulation of protein modification by small protein conjugation or removal
Regulates: positively regulates protein ubiquitination
Child terms with annotated genes: positive regulation of ubiquitin-protein transferase activity (2); positive regulation of protein autoubiquitination (1); positive regulation of protein monoubiquitination (3); positive regulation of protein polyubiquitination (8)
Aspect: biological process
Evidence codes: IBA biological aspect of ancestor; IEA electronic annotation; ISA sequence alignment; ISS sequence or structural similarity

Genes annotated directly (9):
- BIRC7 (baculoviral IAP repeat containing 7): involved in, IBA
- COMMD1 (copper metabolism domain containing 1): involved in, IBA; IEA; ISS
- FBXO33 (F-box protein 33): involved in, IBA
- FBXO4 (F-box protein 4): involved in, ISS; IEA
- FKBP1A (FKBP prolyl isomerase 1A): involved in, ISA PMID:11341768
- NDFIP2 (Nedd4 family interacting protein 2): involved in, IBA
- PHF23 (PHD finger protein 23): involved in, ISS; IBA; IEA
- SPRTN (SprT-like N-terminal domain): involved in, ISS; IEA
- TBC1D7 (TBC1 domain family member 7): involved in, ISS

Genes annotated directly: involved in, IEA (24):
UBB, PRICKLE1, CRY1, DERL1, LRRK2, WFS1, TRIB3, ANGPT1, SENP2, GSK3B, BIRC2, INAVA, BIRC3, AXIN1, UBQLN1, HDAC3, AMER1, FBXW7, PSMD10, CUL3, LAPTM5, RIPK2, HSPA5, CDK5RAP3

Further genes annotated to more specific terms (10):
BMI1, FANCM, GABARAP, KCTD10, MARCHF7, NOD2, PEF1, PTPN22, SPSB4, UBE2S
